Gene set: positive regulation of transcription regulatory region DNA binding
Species: Homo sapiens
Database: Harmonizome dataset GO Biological Process Annotations 2023
Description: Any process that activates or increases the frequency, rate or extent of transcription regulatory region DNA binding. (Gene Ontology, GO_2000679)
Link: http://amigo.geneontology.org/amigo/term/GO_2000679
Set type: biological process
Association: gene-biological process associations from curated gene annotations
Measurement: association by literature curation

Genes (22):
DAZAP2, DDRGK1, EP300, FOXC1, GATA3, GTF2B, H1-0, HAND2, IFNG, IGF1, LAMTOR5, NEUROD1, NIBAN2, PARK7, PAX6, POU4F1, POU4F2, RB1, TGFB1, TRAF6, TRIM6, TWIST1
